# DLX4 (distal-less homeobox 4)

Organism: Homo sapiens
Source: ChEA3 tissue library, adipose
Content: genes co-expressed with the factor in samples of this tissue

Co-expressed genes (300):
RSPO4, FAM131C, SCRT1, SOHLH1, FOXN1, IGLON5, OPN1MW, SPMAP2, KCNH4, CGB7, OTX1, AC079355.1, EPS8L3, INHBC, SSX2, CREB3L3, JPH4, LLNLR-304A6.2, FAM90A27P, CACNA1B, KCNH3, GSX1, DKKL1, PSMB11, KNCN,
KCNC1, SCRT2, SPATA31A1, LMTK3, CHRNA4, ZAN, SYT3, PAX2, FKBP4P7, ODF4, EPHA8, FOXI2, GOLGA6L2, GOLGA8G, ACTL6B, PRRT1, GNG13, POM121L6P, RP11-794P6.2, AC114783.1, APOC2, COL2A1, HTR6, TBX6, USP17L24,
USP17L25, USP17L26, MUC2, CARMIL3, KCNT1, GRID2IP, SLC22A8, RP11-342M3.2, SPATA31A5, DLK1, GPR179, PLA2G2F, PALM3, FOXP3, GRM2, KLK15, ACTL9, NXF5, ODAD3, DNM1P34, STRA6, KIR2DL5A, PRR36, RP3-407E4.3, NPBWR2,
GRM4, TP53TG3E, SLC34A1, PNMA5, DNM1P31, GGT3P, KLK4, MTND5P31, MUC4, CPNE6, MUC6, WFIKKN1, FOXB1, GAGE1, MUC12, NXF2B, KRTAP10-10, PROKR2, SLC47A2, RP11-98J23.1, SULT2B1, KCNJ9, ATP6V0CP1, ADGRB1, DDX11L16,
CARMIL2, AC026369.1, RP11-989E6.11, TMEM179, REXO1L6P, HCN4, U82695.5, HTR3C, CAPN13, KLK14, CCDC33, FEV, TEX13B, ST8SIA2, MAGEA2, RP11-395L14.13, PGLYRP2, EMX1, MAGEC1, SLC6A11, RP11-1023L17.2, ODAD1, ASCL1, FGD5P1, AC069513.1,
KRT42P, IGFN1, MUC5B, ABC13-47488600E17.1, HOXB1, PLK5, USP17L14P, C10orf71, TP53TG3C, FBN3, CT476828.21, CT476828.5, AVPR1B, FAM27D1, RP11-75A9.1, SLC23A1, OR10H5, OTOG, USP17L11, GNAT1, CBX1P5, CROCC2, RP11-104H15.12, KRTAP10-8, B4GALNT1,
KRTAP10-11, MFRP, TUBB4A, RP11-823P9.3, GFY, ZDHHC22, SAXO5, NCAN, MUC3A, VRTN, CATSPER1, KRT86, U82671.8, RP11-483E23.2, GOLGA6L17P, SLC28A1, RTBDN, CACNG7, PRSS45P, CACNA1F, RTP5, RP11-599B13.9, GRIK4, SLC6A3, IL13,
FGF22, SPATA31B1P, PRR30, OR5BD1P, MAGEC3, PAX4, GAB4, DNAH2, KEL, MUC17, MED15P1, MYOZ3, GOLGA6L3P, SELENOV, PNCK, DAO, KRT16P1, MAGEA4, AC009299.4, SPATA31E3P, LMX1B, TMPRSS6, DNAAF3, SLC6A7, TULP1,
LHX1, PROCA1, MAGEA11, RP11-21G15.1, RP11-24M17.5, GOLGA6D, SMTNL1, GARIN5B, OR10P1, ALG3P1, GOLGA6L6, SCGB2B2, CIMIP2C, HOXB13, B4GALNT3, GPR148, TMEM235, CTC-281F24.5, KLHL35, CFAP99, CTC-459F4.7, ESPN, RP11-404K5.2, CYP2S1, RP1L1,
HS6ST3, ACTL8, KCND1, SLC29A4P2, DPYSL5, ONECUT1, LHFPL4, GOLGA6L1, ZDHHC12, PLEKHG4B, SAGE1, RP11-93M12.1, SRRM1P3, LAG3, KLK2, EN2, CELF3, EEF1A2, CERS1, SP7, GPR55, CYP11B1, RP11-432M8.5, GGT1, INAVA,
CELSR3, B3GNT6, LL0XNC01-16G2.1, RP11-402P6.12, CACNG8, USP17L23, MAGEA10, LRRC3, MCIDAS, XAGE1A, ASIC4, AC105339.1, POM121B, CT45A5, FIZ1, NKX2-4, SIAH3, PROB1, GLI1, DBF4B, SPACA6, MRPL45P1, HOXC13, BEGAIN, MMD2,
PIEZO2, C19orf84, RNF212, PASD1, LINGO4, TPTE, GALNT9, ERVW-2, IL9RP2, MSLNL, ENPP7, MAGIX, MAGEA1, NR1H4, NUTM2HP, CCER2, PRSS27, CT45A10, AQP6, CYP2F1, KRTAP10-3, COX6B2, VENTXP5, TFAP2D, BSND
